# response to peptidoglycan

Organism: Canis lupus familiaris
Source: Gene Ontology annotations
Aspect: biological process
Evidence codes: IEA electronic annotation

Any process that results in a change in state or activity of an organism (in terms of movement, secretion, enzyme production, gene expression, etc.) as a result of a peptidoglycan stimulus. Peptidoglycan is a bacterial cell wall macromolecule.

Genes annotated directly (1):
- INAVA (innate immunity activator): involved in, IEA

Further genes annotated to more specific terms (3):
DEFB124, NOD2, RELA

Identifier: GO:0032494
Parent terms: is a response to molecule of bacterial origin; is a response to nitrogen compound; is a response to oxygen-containing compound
Child terms with annotated genes: detection of peptidoglycan (1); cellular response to peptidoglycan (2)
